GO term: cyclic nucleotide catabolic process
Species: Sus scrofa
Database: Gene Ontology annotations
Description: The chemical reactions and pathways resulting in the breakdown of a cyclic nucleotide, a nucleotide in which the phosphate group is in diester linkage to two positions on the sugar residue.
Identifier: GO:0009214
Synonyms: cyclic nucleotide breakdown; cyclic nucleotide catabolism; cyclic nucleotide degradation
Parent terms: is a nucleotide catabolic process; is a cyclic nucleotide metabolic process
Child terms with annotated genes: cAMP catabolic process (6); cGMP catabolic process (2)
Aspect: biological process
Evidence codes: IEA electronic annotation

Genes annotated directly (1):
- CNP (2',3'-cyclic nucleotide 3' phosphodiesterase): involved in, IEA

Further genes annotated to more specific terms (8):
- PDE2A (phosphodiesterase 2A)
- PDE4A (phosphodiesterase 4A)
- PDE4B (phosphodiesterase 4B)
- PDE4C (phosphodiesterase 4C)
- PDE4D (phosphodiesterase 4D)
- PDE8A (phosphodiesterase 8A)
- PDE8B (phosphodiesterase 8B)
- PDE9A (phosphodiesterase 9A)
